Gene set: cardiac arrest
Species: Homo sapiens
Database: Harmonizome dataset HPO Gene-Disease Associations
Description: A congestive heart failure characterized by a sudden stop in effective blood circulation due to the failure of the heart to contract effectively or at all. (Human Disease Ontology, DOID_0060319)
Link: http://compbio.charite.de/hpoweb/showterm?id=HP:0001695
Set type: phenotype
Association: gene-phenotype associations by mapping disease genes to disease phenotypes
Measurement: association by data aggregation

Genes (90):
ABCA12 ABCC6 ACADVL AKT1 ANK2 BAZ1B CACNA1C CALM1 CASQ2 CLCF1 CLIP2 CPT1A CRLF1 CSRP3 CTSH DNAJC19 DSC2 DSG2 DSP DTNA ELN EMD EYA4 FGFR3 GBA1
GNAI2 GPD1L GPX4 GTF2I GTF2IRD1 HBB HCRT HFE HLA-B HLA-DQB1 HLA-DRB1 JUP KCNE1 KCNE2 KCNE3 KCNH2 KCNJ5 KCNQ1 KIT LAMP2 LDB3 LIMK1 LMNA MOG MT-CO1
MT-CO2 MT-CO3 MT-ND1 MT-ND4 MT-ND5 MT-ND6 MT-TF MT-TH MT-TL1 MT-TQ MT-TS1 MT-TS2 MT-TW MYH7 P2RY11 PKP2 PRKAG2 PRKAR1A PTEN PTPN22 RBM20 RFC2 RYR2 SCARB2 SCN4B
SCN5A SLC19A2 SLC2A10 TBL2 TGFB3 TGFBR1 TGFBR2 TMEM43 TNFSF4 TRDN TSPYL1 UROD WAS WIPF1 ZNF365
